Organism: Xenopus tropicalis
Source: Alliance of Genome Resources disease annotations
Evidence codes: IEA electronic annotation

Associated genes (3):
- LOC116411534 (solute carrier family 52, riboflavin transporter, member 3-B-like): implicated via orthology, IEA based on Rift (Dme)
- slc52a1 (solute carrier family 52 (riboflavin transporter), member 1): implicated via orthology, IEA based on Rift (Dme)
- slc52a3 (solute carrier family 52 (riboflavin transporter), member 3): implicated via orthology, IEA based on Rift (Dme)

Disease: Brown-Vialetto-Van Laere syndrome
A syndrome that is characterized by sensorineural hearing loss and a variety of cranial nerve palsies, usually involving the motor components of the seventh and ninth to twelfth cranial nerves.
Identifier: DOID:0050694
Synonyms: pontobulbar palsy and neurosensory deafness; pontobulbar palsy with deafness; progressive bulbar palsy with sensorineural deafness
Parent terms: is a sensorineural hearing loss; is a syndrome; is a progressive bulbar palsy
Child terms with annotated genes: Brown-Vialetto-Van Laere syndrome 1 (1); Brown-Vialetto-Van Laere syndrome 2 (1)
